Organism: Homo sapiens
Source: miEAA, GO Annotations indirect mature

microRNAs (563):
hsa-miR-3681-3p, hsa-let-7g-5p, hsa-miR-487a-3p, hsa-miR-3178, hsa-miR-30b-3p, hsa-miR-3614-5p, hsa-miR-2114-5p, hsa-miR-6867-5p, hsa-miR-4651, hsa-miR-4722-5p, hsa-miR-181b-5p, hsa-miR-4308, hsa-miR-512-3p, hsa-miR-127-5p, hsa-miR-4517, hsa-miR-3672, hsa-miR-215-5p, hsa-miR-877-3p, hsa-miR-539-3p, hsa-miR-182-5p, hsa-miR-3934-5p, hsa-miR-4423-3p, hsa-miR-421, hsa-miR-524-5p, hsa-miR-647,
hsa-miR-6866-3p, hsa-miR-623, hsa-miR-30e-5p, hsa-miR-4789-5p, hsa-miR-30d-5p, hsa-miR-183-5p, hsa-miR-134-5p, hsa-miR-450a-2-3p, hsa-miR-4508, hsa-miR-126-5p, hsa-miR-6747-5p, hsa-miR-484, hsa-miR-6826-5p, hsa-miR-4306, hsa-miR-30a-5p, hsa-miR-3173-3p, hsa-miR-450b-5p, hsa-miR-4795-5p, hsa-miR-6086, hsa-miR-302b-5p, hsa-miR-576-5p, hsa-miR-5692b, hsa-miR-744-5p, hsa-miR-548f-3p, hsa-miR-3613-3p,
hsa-miR-325, hsa-miR-5693, hsa-miR-520d-3p, hsa-miR-6805-3p, hsa-miR-197-3p, hsa-miR-4711-3p, hsa-miR-30b-5p, hsa-miR-372-5p, hsa-miR-4268, hsa-miR-3134, hsa-miR-548an, hsa-let-7f-2-3p, hsa-miR-194-5p, hsa-miR-6758-5p, hsa-miR-4664-5p, hsa-miR-6512-5p, hsa-miR-425-5p, hsa-miR-6859-3p, hsa-miR-4632-5p, hsa-miR-4495, hsa-let-7b-5p, hsa-miR-6893-3p, hsa-miR-6752-3p, hsa-miR-601, hsa-miR-431-5p,
hsa-miR-6804-5p, hsa-miR-17-5p, hsa-miR-557, hsa-miR-204-5p, hsa-miR-608, hsa-miR-218-5p, hsa-miR-4307, hsa-miR-1470, hsa-miR-525-3p, hsa-miR-373-5p, hsa-miR-320b, hsa-miR-9-3p, hsa-miR-4797-5p, hsa-miR-4257, hsa-miR-4447, hsa-miR-370-3p, hsa-miR-93-5p, hsa-miR-7977, hsa-miR-186-3p, hsa-miR-4727-5p, hsa-miR-3118, hsa-miR-6499-3p, hsa-miR-6856-5p, hsa-miR-1185-2-3p, hsa-miR-4436b-3p,
hsa-miR-520h, hsa-miR-16-5p, hsa-miR-590-3p, hsa-miR-107, hsa-miR-1273h-5p, hsa-miR-4536-5p, hsa-miR-4666a-3p, hsa-miR-142-3p, hsa-miR-3133, hsa-miR-568, hsa-miR-642a-5p, hsa-miR-887-5p, hsa-miR-30c-5p, hsa-miR-6817-3p, hsa-miR-6855-3p, hsa-miR-1-3p, hsa-miR-6877-3p, hsa-miR-100-5p, hsa-miR-3135b, hsa-miR-5692c, hsa-miR-6797-5p, hsa-miR-6505-5p, hsa-miR-6832-3p, hsa-miR-32-5p, hsa-miR-216a-3p,
hsa-miR-18a-5p, hsa-miR-4325, hsa-miR-6879-3p, hsa-miR-7703, hsa-miR-4758-5p, hsa-miR-19b-3p, hsa-miR-219a-1-3p, hsa-miR-3127-3p, hsa-miR-513a-5p, hsa-miR-92b-3p, hsa-miR-190a-3p, hsa-miR-6842-3p, hsa-let-7d-5p, hsa-miR-3177-5p, hsa-miR-519d-3p, hsa-miR-4641, hsa-miR-302c-3p, hsa-miR-374a-5p, hsa-miR-6756-3p, hsa-miR-4481, hsa-miR-125b-5p, hsa-miR-664b-3p, hsa-miR-873-3p, hsa-miR-543, hsa-miR-939-5p,
hsa-miR-3157-5p, hsa-miR-342-5p, hsa-miR-320c, hsa-miR-6729-3p, hsa-miR-615-3p, hsa-miR-6812-5p, hsa-miR-329-3p, hsa-miR-3150a-3p, hsa-miR-25-3p, hsa-miR-5196-3p, hsa-miR-5681b, hsa-miR-6511a-5p, hsa-miR-555, hsa-miR-411-5p, hsa-miR-4789-3p, hsa-miR-2681-5p, hsa-miR-562, hsa-miR-3622a-5p, hsa-miR-3129-3p, hsa-miR-6819-5p, hsa-miR-1913, hsa-miR-935, hsa-miR-802, hsa-miR-224-5p, hsa-miR-5582-3p,
hsa-miR-552-5p, hsa-miR-26a-5p, hsa-miR-186-5p, hsa-miR-4684-3p, hsa-miR-29b-3p, hsa-miR-5006-3p, hsa-miR-4524b-3p, hsa-miR-4639-3p, hsa-miR-215-3p, hsa-miR-335-5p, hsa-miR-574-3p, hsa-miR-331-3p, hsa-miR-3140-3p, hsa-miR-3197, hsa-miR-130b-5p, hsa-miR-4430, hsa-miR-4472, hsa-miR-1296-3p, hsa-miR-574-5p, hsa-miR-4311, hsa-miR-6887-3p, hsa-miR-6773-3p, hsa-miR-3929, hsa-miR-507, hsa-miR-3913-3p,
hsa-miR-485-3p, hsa-miR-1294, hsa-miR-520e-3p, hsa-miR-5586-3p, hsa-miR-372-3p, hsa-miR-579-3p, hsa-miR-6885-5p, hsa-miR-7109-5p, hsa-miR-4793-5p, hsa-miR-153-5p, hsa-miR-4469, hsa-miR-6810-5p, hsa-miR-9-5p, hsa-miR-15a-5p, hsa-miR-573, hsa-miR-6515-3p, hsa-miR-27b-3p, hsa-miR-4429, hsa-miR-4755-5p, hsa-miR-7851-3p, hsa-miR-541-5p, hsa-miR-7973, hsa-miR-34a-5p, hsa-miR-766-3p, hsa-let-7g-3p,
hsa-miR-504-3p, hsa-miR-296-3p, hsa-miR-511-5p, hsa-miR-6737-5p, hsa-miR-1236-3p, hsa-miR-6165, hsa-miR-1238-5p, hsa-miR-219a-2-3p, hsa-miR-1251-5p, hsa-miR-4494, hsa-miR-106a-3p, hsa-miR-4716-5p, hsa-miR-3200-3p, hsa-miR-4500, hsa-miR-5685, hsa-miR-324-3p, hsa-miR-10b-3p, hsa-miR-8055, hsa-miR-375-3p, hsa-miR-2113, hsa-miR-146a-5p, hsa-miR-302d-5p, hsa-miR-141-3p, hsa-miR-500b-3p, hsa-miR-4769-3p,
hsa-miR-302a-3p, hsa-miR-8079, hsa-miR-5787, hsa-miR-204-3p, hsa-miR-2467-3p, hsa-miR-488-3p, hsa-miR-5571-5p, hsa-miR-92a-3p, hsa-miR-765, hsa-miR-4635, hsa-miR-4428, hsa-miR-137-3p, hsa-let-7f-1-3p, hsa-miR-486-5p, hsa-miR-185-5p, hsa-miR-106a-5p, hsa-miR-5583-5p, hsa-miR-605-3p, hsa-miR-758-3p, hsa-miR-660-3p, hsa-miR-3620-3p, hsa-miR-520b-3p, hsa-miR-6849-3p, hsa-miR-3941, hsa-miR-362-3p,
hsa-miR-4667-3p, hsa-miR-383-3p, hsa-miR-1277-5p, hsa-miR-6763-5p, hsa-miR-1234-3p, hsa-miR-3188, hsa-miR-769-5p, hsa-miR-6873-3p, hsa-miR-3529-5p, hsa-miR-371a-5p, hsa-miR-328-5p, hsa-miR-4455, hsa-miR-924, hsa-miR-548c-3p, hsa-miR-501-5p, hsa-miR-1290, hsa-miR-548ar-3p, hsa-miR-6885-3p, hsa-miR-3150b-3p, hsa-let-7c-5p, hsa-miR-26b-5p, hsa-miR-3913-5p, hsa-miR-4659a-3p, hsa-miR-152-3p, hsa-let-7i-5p,
hsa-miR-3616-5p, hsa-miR-3192-5p, hsa-miR-452-5p, hsa-miR-3183, hsa-miR-7107-5p, hsa-let-7b-3p, hsa-miR-6892-3p, hsa-miR-5007-5p, hsa-miR-6736-3p, hsa-miR-4264, hsa-miR-98-3p, hsa-miR-33a-3p, hsa-miR-193b-3p, hsa-miR-381-3p, hsa-miR-3143, hsa-miR-21-5p, hsa-miR-491-5p, hsa-miR-4797-3p, hsa-miR-149-5p, hsa-miR-6728-5p, hsa-miR-1245a, hsa-miR-6780a-5p, hsa-miR-4745-5p, hsa-miR-154-3p, hsa-miR-1255a,
hsa-miR-5011-5p, hsa-miR-4458, hsa-miR-3689a-3p, hsa-miR-6755-5p, hsa-miR-18a-3p, hsa-miR-2276-5p, hsa-miR-578, hsa-miR-603, hsa-miR-5582-5p, hsa-miR-302b-3p, hsa-miR-222-3p, hsa-miR-4513, hsa-miR-1343-5p, hsa-miR-4796-3p, hsa-miR-520a-3p, hsa-miR-3927-3p, hsa-miR-147a, hsa-miR-6507-3p, hsa-miR-320e, hsa-miR-143-5p, hsa-miR-4486, hsa-miR-6769b-3p, hsa-miR-488-5p, hsa-miR-335-3p, hsa-miR-498-5p,
hsa-miR-17-3p, hsa-miR-6791-5p, hsa-miR-493-5p, hsa-miR-5691, hsa-miR-6778-3p, hsa-miR-27a-3p, hsa-miR-2114-3p, hsa-miR-6513-3p, hsa-miR-143-3p, hsa-miR-7843-5p, hsa-miR-6500-3p, hsa-miR-3122, hsa-miR-3145-3p, hsa-miR-6864-3p, hsa-miR-6887-5p, hsa-miR-20a-5p, hsa-miR-302e, hsa-miR-181d-5p, hsa-miR-382-3p, hsa-miR-542-3p, hsa-miR-4756-3p, hsa-miR-1250-3p, hsa-miR-125a-3p, hsa-miR-4439, hsa-miR-128-3p,
hsa-miR-6831-3p, hsa-miR-4731-5p, hsa-miR-4463, hsa-let-7a-5p, hsa-miR-7106-5p, hsa-miR-1264, hsa-miR-429, hsa-miR-3175, hsa-miR-7-5p, hsa-miR-219b-3p, hsa-let-7e-5p, hsa-miR-7110-3p, hsa-miR-526b-5p, hsa-miR-19a-3p, hsa-miR-93-3p, hsa-miR-4659b-3p, hsa-miR-4690-3p, hsa-miR-6835-5p, hsa-miR-1297, hsa-miR-4280, hsa-miR-4684-5p, hsa-let-7a-2-3p, hsa-miR-4779, hsa-miR-764, hsa-miR-6794-3p,
hsa-miR-7155-5p, hsa-miR-580-3p, hsa-miR-371b-5p, hsa-miR-4524a-3p, hsa-miR-8082, hsa-miR-33b-3p, hsa-miR-4765, hsa-let-7a-3p, hsa-miR-4640-3p, hsa-miR-5089-5p, hsa-miR-6825-5p, hsa-miR-1243, hsa-miR-20b-3p, hsa-miR-122-5p, hsa-miR-106b-5p, hsa-miR-33a-5p, hsa-miR-5696, hsa-miR-4284, hsa-miR-6831-5p, hsa-miR-181c-5p, hsa-miR-1910-3p, hsa-miR-4251, hsa-miR-4324, hsa-miR-3689c, hsa-miR-140-5p,
hsa-miR-1251-3p, hsa-miR-302d-3p, hsa-miR-3689b-3p, hsa-miR-1301-3p, hsa-miR-340-5p, hsa-miR-3664-5p, hsa-miR-8485, hsa-miR-1305, hsa-miR-6830-3p, hsa-miR-4328, hsa-miR-6818-5p, hsa-miR-580-5p, hsa-miR-4803, hsa-miR-526b-3p, hsa-miR-2110, hsa-miR-379-5p, hsa-miR-20b-5p, hsa-miR-4292, hsa-miR-192-5p, hsa-miR-3619-5p, hsa-miR-4795-3p, hsa-miR-6515-5p, hsa-miR-769-3p, hsa-miR-571, hsa-miR-942-5p,
hsa-miR-628-3p, hsa-miR-6819-3p, hsa-miR-4433b-3p, hsa-miR-4691-3p, hsa-miR-302f, hsa-let-7c-3p, hsa-miR-150-5p, hsa-miR-300, hsa-miR-520d-5p, hsa-miR-211-5p, hsa-miR-6832-5p, hsa-miR-4316, hsa-miR-548az-5p, hsa-miR-3136-5p, hsa-miR-517-5p, hsa-miR-1224-3p, hsa-miR-761, hsa-miR-5583-3p, hsa-miR-6790-3p, hsa-miR-5698, hsa-miR-6857-5p, hsa-miR-302c-5p, hsa-miR-214-3p, hsa-miR-1252-3p, hsa-miR-6821-3p,
hsa-miR-520c-3p, hsa-miR-539-5p, hsa-miR-6841-5p, hsa-miR-4644, hsa-miR-6776-3p, hsa-miR-6765-5p, hsa-miR-6513-5p, hsa-miR-188-5p, hsa-miR-450a-1-3p, hsa-miR-548a-3p, hsa-miR-6875-3p, hsa-miR-200c-3p, hsa-miR-4534, hsa-miR-6858-5p, hsa-miR-3680-3p, hsa-miR-4505, hsa-miR-1185-1-3p, hsa-miR-4676-3p, hsa-miR-4645-3p, hsa-miR-595, hsa-miR-548t-5p, hsa-miR-4433a-3p, hsa-miR-129-5p, hsa-miR-5190, hsa-miR-373-3p,
hsa-miR-320d, hsa-miR-6795-5p, hsa-miR-511-3p, hsa-miR-223-5p, hsa-miR-450b-3p, hsa-miR-6787-3p, hsa-miR-616-5p, hsa-miR-5680, hsa-miR-5193, hsa-miR-6879-5p, hsa-miR-519e-3p, hsa-miR-98-5p, hsa-miR-181a-5p, hsa-miR-320a-3p, hsa-let-7f-5p, hsa-miR-6823-3p, hsa-miR-4478, hsa-miR-378a-5p, hsa-miR-6857-3p, hsa-miR-6856-3p, hsa-miR-4770, hsa-miR-4259, hsa-miR-3652, hsa-miR-23b-3p, hsa-miR-544b,
hsa-miR-1255b-5p, hsa-miR-4642, hsa-miR-3671, hsa-miR-1261, hsa-miR-124-3p, hsa-miR-548e-3p, hsa-miR-200b-3p, hsa-miR-520g-3p, hsa-miR-5589-5p, hsa-miR-548az-3p, hsa-miR-3616-3p, hsa-miR-6126, hsa-miR-4465, hsa-miR-6808-3p, hsa-miR-6779-5p, hsa-miR-892c-3p, hsa-miR-4784, hsa-miR-1229-3p, hsa-miR-30a-3p, hsa-miR-1249-5p, hsa-miR-92a-2-5p, hsa-miR-6088, hsa-miR-1200, hsa-miR-338-5p, hsa-miR-4446-5p,
hsa-miR-5010-3p, hsa-miR-6735-5p, hsa-miR-377-5p, hsa-miR-374b-5p, hsa-miR-6891-5p, hsa-miR-4723-3p, hsa-miR-24-3p, hsa-miR-515-3p, hsa-miR-4689, hsa-miR-203a-3p, hsa-miR-4719, hsa-miR-6817-5p, hsa-miR-505-3p

microRNA set: histone acetyltransferase activity (GO:0004402)
